Organism: Macaca mulatta
Source: Gene Ontology annotations
Aspect: biological process
Evidence codes: IEA electronic annotation; ISS sequence or structural similarity

Genes annotated directly (3):
- FBP1 (fructose-bisphosphatase 1): involved in, IEA; ISS
- KCNA1 (potassium voltage-gated channel subfamily A member 1): involved in, IEA
- SLC41A1 (solute carrier family 41 member 1): involved in, IEA

GO term: cellular response to magnesium ion
Any process that results in a change in state or activity of a cell (in terms of movement, secretion, enzyme production, gene expression, etc.) as a result of a magnesium ion stimulus.
Identifier: GO:0071286
Parent terms: is a response to magnesium ion; is a cellular response to metal ion
